# PMC5918774-13287 2018 864 MOESM2 ESM.xls-sheet-AF MSC MSC

Organism: Homo sapiens
Source: Enrichr library Rummagene transcription factors
Set type: gene sets mined from supplementary tables of open-access papers
Resource: https://rummagene.com/

Genes (98):
ABAT ABCC9 ACYP2 ADAMTS16 ADGRB2 ALPL AMZ1 ANKRD13B ANXA8 ANXA8L1 APBA1 AQP11 ASB18 ASIC1 BANK1 C1QTNF12 CPEB1 CRPPA CXCR5 DNAH1 EPS8L3 FLT1 FMO1 GBX2 GDPD5
GNG4 GPAT2 GRK4 HLA-DQA1 HLA-DQA2 HOPX IGFL2 IGFL3 IGFL4 ILDR2 INHBE JCAD KCNIP2 KISS1 KLHDC7B KLHL29 KMT2D KPRP KRTAP10-1 KRTAP10-10 KRTAP10-11 KRTAP10-12 KRTAP10-2 KRTAP10-3 KRTAP10-4
KRTAP10-5 KRTAP10-6 KRTAP10-8 KRTAP10-9 LCE1B LCE1C LCE1E LST1 LTB4R2 MAP6 MYCL MYCLP1 MYORG NCKAP5 NFATC2 NKAIN4 NPPB NSG1 ODAD2 PALMD PCDHGA7 PDPN PFKFB1 PODXL PRPH
PTPRR PXT1 RIMS2 RNF112 RNF39 S1PR1 SARM1 SFRP4 SGCD SH2D3C SHC4 SLC46A1 SORCS2 SPINK4 SPNS3 TCAF2 TCAF2C TENM2 TMEM130 TMPRSS5 TNFSF4 ZNF493 ZNF600

Study: PMC5918774
